Organism: Homo sapiens
Source: DisGeNET, all sources
Class: Disease or Syndrome

Score 0.1 to 0.3 (18):
ABHD5, APC, CASP8, CTNNB1, DGUOK, IGF2R, KRT8, KRT18, MET, PDGFRL, PIK3CA, POLG, TALDO1, TP53, AXIN1, TREX1, SLC30A10, NGLY1

Disease: Micronodular cirrhosis
UMLS: C0267812
